Organism: Homo sapiens
Source: Enrichr library Rummagene signatures
Set type: gene sets mined from supplementary tables of open-access papers
Resource: https://rummagene.com/

Labelled up (46):
ANKRA2 ANXA1 APC ARHGAP31 ARRDC4 BEST1 BOD1L1 BTG2 CEBPB CHSY1 CLU DUSP1 EPC2 HAGH HOOK2 IER2 ITPRIP JUN KIF5B LAMA5 MAN1A1 MAP4K4 MED13L MZT2A MZT2B
NMI RBMS1 RNASEK RPL11 RPL27 RPL39 RPS27 SAT1 SETD2 SOCS3 SP3 SRSF5 SYNE2 TAB2 TAF1 TAF1L TMEM229B TNFAIP3 TUBA1A ZC3H12A ZMIZ1

Gene set: PMC7537572-Table 1.XLSX-Table S10-Table S10 A List Of Genes Up- Or Down-Regulated Genes In The Pateint Versus Control Males And In KS Patients Versus Control Males
Study: PMC7537572
